Organism: Homo sapiens
Source: Harmonizome dataset Pathway Commons Protein-Protein Interactions
Set type: interacting protein
Association: protein-protein associations from low-throughput or high-throughput protein-protein interaction data
Measurement: association by data aggregation

Genes (3):
- CREBBP (CREB binding lysine acetyltransferase)
- EP300 (EP300 lysine acetyltransferase)
- HMGB1 (high mobility group box 1)

Gene list: HOXB3
homeobox B3. This gene is a member of the Antp homeobox family and encodes a nuclear protein with a homeobox DNA-binding domain. It is included in a cluster of homeobox B genes located on chromosome 17. The encoded protein functions as a sequence-specific transcription factor that is involved in development. Increased expression of this gene is associated with a distinct biologic subset of acute myeloid leukemia (AML). [provided by RefSeq, Jul 2008] (NCBI Entrez Gene Database, 3213)
Link: http://www.ncbi.nlm.nih.gov/gene/3213
